Kinase: MARK4 (microtubule affinity regulating kinase 4)
Organism: Homo sapiens
Source: PTMsigDB
Category: kinase substrate sites from in vitro kinase-to-phosphosite screens

Substrates and sites (154):
- NDRG3: S244
- CCT8: S361
- ZC3H15: S231
- AMPD2: S109
- PPP2R5A: S472
- PPFIA1: S1156
- DOCK7: S1398
- SNX2: S119
- PRRC2A: S458
- HAX1: S144
- CLASP2: S330
- GAL: S116
- EBNA1BP2: S264
- USP42: S1226
- UBR7: S265
- SNU13: S122
- MCM6: S13
- RBM22: S93
- RPL13 (ribosomal protein L13): S106
- NXF1: S223
- NASP: S598
- PLS3: S339
- MCMBP: S193
- RPRD1A: S249
- MGRN1: S493
- BAG2: S31
- FASN: S265
- RAB11FIP1: S500
- APEH: S187
- MTHFD1: S318
- ATP5F1A: S176; S76
- CCT3: S420
- SRRM2: S2280
- MCM2: S170
- ATXN2L: S273
- MTA2: S54
- CARS1: S395
- KIDINS220: S453
- XPO1 (exportin 1): S1031
- TRAP1: S308
- NAGK: S76
- HSP90B1: S447
- FHL2: S238
- KIF1B: S1011
- DAB2IP: S554
- HNRNPF: S187
- EEF1B2 (eukaryotic translation elongation factor 1 beta 2): S174
- PPFIBP1: S483
- PLPBP: S244
- CLINT1: S163
- ARFGAP3: S409
- MYH9: S1892
- DIP2B: S203
- SPTAN1: S1530; S1286; S1211
- CAPRIN1: S115; S120
- TUBB: S40
- PPP2R5D: S566
- RCN1: S80
- EMD: S29
- HNRNPC: S107
- NT5C3A: S227
- NELFE: S139
- KDM1A: S126
- LAP3: S163; S149
- PSMD2: S147
- NUP98: S746
- HNRNPA2B1: S199; S324
- UTP14A: S401
- TMEM237: S41
- MAP4: S1073
- RACGAP1: S257
- SUPT5H: S800
- RASAL2: S803
- CNPY2: S178
- DFFA: S256
- MAP4K4: S881
- CAMSAP2: S1286; S437
- HSPB1: S176
- VIM: S438
- PCID2: S24
- CIAPIN1: S292
- STK24: S388
- EPRS1: S747
- SRRT (serrate, RNA effector molecule): S385
- PRRC2C: S893
- PSME3IP1: S17
- NCAPD2: S1333
- CCT2: S470
- FAM169A: S527
- PPP3CA: S425
- CNOT12: S724; S1158
- AHNAK: S220
- HELZ: S1738; S1741
- BID: S124
- NUFIP2: S608
- MYPN: S198
- PDIA4: S468
- RABEP2: S189
- OSBP: S385
- ESF1: S75
- RELCH: S180
- PDCD4: S46
- GPS1: S479
- CTNND1: S230
- MAT2B (methionine adenosyltransferase 2 non-catalytic beta subunit): S9
- RPAP3: S481
- ZC3HAV1: S494
- ACTN1 (actinin alpha 1): S744
- ATXN3: S260
- CCDC6: S325
- RBM14: S620
- DSP: S2526
- MACF1: S2364
- CPS1: S537
- LMO7: S1176; S370; S372
- MSN (moesin): S468
- TBC1D5: S541
- DIS3: S633
- RPS27A: S57
- CDC42EP1: S343
- USP8: S718
- RBMX: S317
- CDR2L: S318
- THADA: S734
- PFKP: S386
- SNRPA1: S226
- TNPO1: S331
- M0QZM1: S165
- PPP1R12A: S445
- GOLGB1: S1493
- RGCC: S71
- HSP90AB1: S164
- PLIN3: S205; S167
- ARHGEF2: S683
- RBM39: S314
- GOLGA3: S476
- RSL1D1: S361
- ARAF: S157
- HERC1: S1514
- CAPN1: S474
- VCP: S3; S7
- TCF20: S1187
- CLASP1: S1129; S545
- MARK4: S594; S45; S543; S567; S423
- CTNNA1: S668
- SIKE1: S187
- PEX19: S111
- YWHAE: S233
- PKN2: S542
- IQGAP1: S482
- FLNA: S2144; S2150
- ACTB: S232
- SMCR8: S489
- CALU: S69
